Organism: Arabidopsis thaliana
Source: miEAA, miRBase Cluster precursor

microRNAs (2):
- ath-MIR169d
- ath-MIR169e

microRNA set: chr1 20039463 20041734
